u2-type spliceosomal complex
Homo sapiens, Harmonizome dataset GO Cellular Component Annotations

Any spliceosomal complex that forms during the splicing of a messenger RNA primary transcript to excise an intron that has canonical consensus sequences near the 5' and 3' ends. (Gene Ontology, GO_0005684)

Link: http://amigo.geneontology.org/amigo/term/GO:0005684
Set type: cellular component
Association: gene-cellular component associations from curated gene annotations
Measurement: association by literature curation

Genes (7):
- PRPF19 (pre-mRNA processing factor 19)
- SF3A1 (splicing factor 3a subunit 1)
- GCFC2 (GC-rich sequence DNA-binding factor 2)
- DHX15 (DEAH-box helicase 15)
- TFIP11 (tuftelin interacting protein 11)
- SNRPC (small nuclear ribonucleoprotein polypeptide C)
- PRPF31 (pre-mRNA processing factor 31)
